Disease: dermatofibrosarcoma protuberans
Species: Xenopus tropicalis
Database: Alliance of Genome Resources disease annotations
Description: A fibrosarcoma that is located in the dermis laryer of the skin and that begins as a hard nodule and grows slowly.
Identifier: DOID:3507
Synonyms: Bednar's tumor; Bednar tumor; Darier Ferrand Tumor; Darier Hoffmann Tumor; dermatofibrosarcoma; Dermatofibrosarcoma Protuberans, Giant Cell
Parent terms: is a fibrosarcoma
Evidence codes: IEA electronic annotation

Associated genes (2):
- col1a1 (collagen, type I, alpha 1): implicated via orthology, IEA based on COL1A1 (Hsa)
- pdgfb (platelet derived growth factor subunit B): implicated via orthology, IEA based on PDGFB (Hsa)
